TBR1 (Homo sapiens): relations recorded in MSigDB transcription factor motif sets

TBR1 has its expression controlled by AR; ATP12A; CEBPA; CEBPB; GFI1; HNF1A; HOXA9; ITGAL; LEF1; LHX3; MEF2A; MEIS1; MYOD1; PBX1; PITX2; POU1F1; POU2F1; REPIN1; TCF3; TLX2; VDR; VSX1; ZHX2.